Astrocyte, Brain, Medulloblastoma
Mus musculus, CellMarker 2.0

Cell Ontology: CL:0000127
Papers: Sleeping Beauty Insertional Mutagenesis Reveals Important Genetic Drivers of Central Nervous System Embryonal Tumors. Cancer research 2019 (PMID 30674530) | NeuroD1 Dictates Tumor Cell Differentiation in Medulloblastoma. Cell reports 2020 (PMID 32579914) | Enhancing CDK4/6 inhibitor therapy for medulloblastoma using nanoparticle delivery and scRNA-seq-guided combination with sapanisertib. Science advances 2022 (PMID 35080986)
Tissue: Brain
Condition: Medulloblastoma

Marker genes (4):
- Slc1a3 (solute carrier family 1 (glial high affinity glutamate transporter), member 3): experiment (PMID 32579914)
- Gfap (glial fibrillary acidic protein): experiment (PMID 30674530, 32579914)
- Aqp4 (aquaporin 4): experiment (PMID 35080986)
- Fabp7 (fatty acid binding protein 7, brain): experiment (PMID 32579914)
